bone disease (part 1 of 2)
Homo sapiens, Harmonizome dataset DISEASES Text-mining Gene-Disease Association Evidence Scores

A connective tissue disease that affects the structure or development of bone or causes an impairment of normal bone function. (Human Disease Ontology, DOID_0080001)

Set type: disease
Association: gene-disease associations from automated text-mining of biomedical literature
Measurement: association by text-mining

Genes (3358):
PTH, BGLAP, ALPL, ALPG, ALPP, TNFRSF1B, TNF, CRP, ACAN, IL1B, TNFRSF11B, MRAP, CALCA, MMP13, MMP3, COMP, RUNX2, IL1RN, IL6, CTSK, SOST, COL1A2, PHB2, CD4, FGFR3,
TNFSF11, COL1A1, VDR, MMP1, ACP3, BMP2, FGF23, FGFR2, PTGS2, COL2A1, ADAMTS5, CD79A, ESR1, BCKDHA, IGF1, ADAMTS4, SOX9, IL1A, PADI4, LRP5, TGFB1, PTPN22, ADAMTS3, IL17A, ALB,
NFATC1, EXT1, SP7, TIMP1, EXT2, PRTN3, HLA-C, DKK1, MMP9, HLA-DRB1, IL6R, TNFRSF1A, SPP1, GDF5, PHEX, IL10, FN1, CYP27B1, COL10A1, CCL2, POMC, MATN3, B2M, HSPD1, LEP,
PTHLH, BMP7, TAC1, FOXP3, CLCN7, IL2, IBSP, SLC26A2, MMP2, FOS, ICAM1, CD68, MSX2, HLA-A, CTLA4, TNFSF13B, MEFV, SAA1, JUN, HLA-DRB4, CRTAP, TLR4, ANKH, TCIRG1, FTH1,
P3H1, STAT4, LYZ, NOTCH1, COL9A2, CCL3, IHH, ERAP1, PRG4, FGF1, IL4, NOG, TRAF1, TNFRSF11A, TLR2, HLA-DRB5, ASPN, SLC2A9, CALCR, FTL, HGD, MGAM, CTSS, COL6A1, SQSTM1,
TRAF6, FGF2, CSF2, CA2, IL18, CD80, ESR2, KL, HLA-B, VCAM1, CXCL8, FRZB, CHI3L1, CD44, NLRP3, NFKBIA, IVD, MEPE, FGFR1, SOD2, MIF, ATP12A, ATP4A, MAPK14, KNTC1,
NPS, CASR, TNFAIP3, TWIST1, PTGS1, NFAT5, MPO, INS, CCR5, SELE, FMOD, F8, SYK, STAT3, ASPSCR1, CASP3, IL2RA, PLA2G1B, DHODH, CMC1, CD40, PTGES, OSM, GPI, COL9A1,
HMGB1, HPRT1, MATN1, AKT1, HPR, COL9A3, PTH1R, SAA2, CD69, GLI3, BGN, MRPL49, ITGAM, SLC51A, TRIM47, HLA-DQB3, HP, OSTM1, NR3C1, IGFBP3, BMP4, FLG, LTF, MMP14, GC,
CD86, FCRL3, CD19, CD40LG, PLG, SULT2A1, GUSB, DCN, CAT, ALOX5, PPARG, IL32, JAK2, CCR1, FKBP10, CXCL12, TF, CCR6, VEGFA, CREG1, SRC, CARD17P, KNG1, STAT1, CXCL10,
PPIB, SHBG, S100A8, SPARC, TIMP2, SIK1, IL15, ANXA5, SLC22A12, GNAS, LRP6, CTSB, C5AR1, CCN6, MARK3, MMP8, LAX1, ENPP1, DLL3, SLC34A3, TSPO, PTPN12, RPS19, NCF1, CSF1R,
MAPK8, SEBOX, S100A9, NOS2, NDUFB8, NELL1, IFITM5, CD5, COL11A2, COL11A2P1, LTA, PTPRD, FASLG, PTPN11, PSTPIP1, MTHFR, NOD2, LOX, DCSTAMP, CXCR3, SMUG1, FDPS, CP, CILP, ELANE,
GPX5, GPX4, HLA-DPB1, S100A12, PADI2, GPX1, CCR2, UMOD, EMP1, HLA-E, SLC22A4, NAMPT, NPR2, MYD88, TRPV1, BMP6, CRH, COL6A4P1, DNAH8, HAPLN1, FCGR2A, SRMS, MGP, CXCL1, FCGR1A,
BEST1, CCL20, WNT3A, SP9, AGER, RETN, JAK3, CSF1, SPTA1, ATP6V0A2, C3, TBX1, ACE, GBA1, ITGAL, VWF, MESP2, TGFB3, HEBP1, NCF1C, CD27, IL23R, OLIG3, APOA1, B3GAT1,
CTSG, ADAM17, HBA2, IL22, HLA-DQA1, NGF, TRAC, FCGR2B, NCOA1, DDR2, FRAS1, HOXD13, CD276, RALA, CCL5, HSPG2, GLB1, SRY, SEMA3A, CR1, CD163, IRF5, CLCN5, DECR1, EFNB1,
ARID1B, LCA10, IL1R1, VCP, F3, VCAN, F2, ADAMTS1, SELL, NELFCD, ABCG2, CCL21, CD34, AR, CSN1S1, OSCAR, AFF3, DLX5, HFE, AHSG, IL33, PLAU, SOCS3, TRAPPC2, TIMP3,
TRPV4, TRPS1, GSTM2, TGFB2, SFRP1, S100G, VIP, CXCL5, PLA2G2A, CCN2, SMAD3, ITGA4, IFNG, TFRC, TNFSF10, TYROBP, ACRV1, MSLNL, HSPA4, NPY, LCTL, MAF, EXTL2, HRH2, IDO1,
FLNB, PTGER4, CASP8, TBX21, SERPINA2, IL23A, CCL8, JAK1, COL11A1, CCL4, PRRC2A, SFRP4, IGFBP5, C1S, CXCL13, CXCL9, LEMD3, TNC, GET4, PAPSS2, KIR3DL2, PIP4K2C, CDH11, PGRMC1, FCGR3A,
NDEL1, SOX6, PTPN3, BAX, WNT16, TRIM21, PRL, CREB1, SLC22A11, PLOD2, TP53, TLR3, WNT1, CXCR2, KHDRBS3, CCL13, MMP12, MIR146A, MICA, MBTPS1, GCM2, CD38, TBCA, NCAM1, GAPDH,
BTK, THY1, SST, SLC17A1, SNRNP70, C1R, LSS, SIRT1, NPPC, C5, GOT2, FPR2, CFP, TRPV6, ADAMTS12, CYP2R1, SELP, EVC, SMAD2, GNRH1, CTSL, LCK, AMIGO2, IFNA1, MMP25,
GGT1, MAPK3, SHH, DYM, FCGR3B, IL7, REL, SERPINC1, PRPS1L1, PRKCQ, SERPINF1, SERPINH1, CXCR5, PRF1, DYNLT1, PDE4A, P2RX7, CTSC, CTSD, MASP1, ADA, GOT1, TRPV5, IL11, TGM4,
ITIH4, MIR4315-2, MIR4315-1, NDUFA5, AMBP, BMP1, PDCD1, LFNG, FSTL1, KIR3DL1, HLA-DMA, LPIN2, HIF1A, TLR9, TTR, LAP3, KIF5A, XPNPEP1, PADI3, IGHV3-9, SERPINE1, TNFRSF14, SHOX, LRCH1, GHRL,
CIITA, CARD8, TMEM38B, PARP1, ANXA1, CAST, ADAMTS7, FREM2, SOX5, TYK2, MMP7, GALNT3, ADO, TNFAIP6, PLA2G4A, HARS1, MSX1, IGHV4-39, CST3, F2RL1, ZNF384, PLA2G10, BSG, SLC2A6, APCS,
GJA1, CXCR1, ENO1, APOB, CYP24A1, LCT, MMEL1, HAS1, MAPK11, CALM1, LTBR, ITGA2, IKBKB, PCNA, SNX10, WNT10B, IL2RB, TACR1, DNTT, FGF7, IFNGR1, CCR7, HSPB7, IGLV7-43, HBA1,
HTRA1, KLRB1, COG5, CASP9, ACP1, LUM, H2AC20, A1BG, H2AC18, H2AC19, HSD11B1, CREM, IRAK1, BCAN, HPX, IL18BP, MAP2K3, ATIC, HMOX1, IL7R, DHCR7, FST, AHR, ACP5, PSTPIP2,
CD226, BMP5, NLRP1, ANTXR2, UGDH, ALX4, CALM2, EPHA4, GALNS, FLT1, FGF9, BLK, CXCL2, CLEC4A, FREM1, KIR2DL2, HAMP, DHFR, KLK3, PTPN2, CALM3, FGF8, HAS2, DMP1, MAZ,
RELA, ZBTB40, SERPINA1, CXCR4, FOSL1, PRPS1, CYP3A4, CD55, GGH, SLC34A1, TNFRSF18, PEPD, TNFRSF25, EVC2, HNRNPA2B1, LTB4R, ITGAV, KIR2DL3, CD200R1, RELB, TNIP1, TNFRSF6B, EIF2AK3, ADAM12, IGFBP2,
CX3CL1, CFD, CCR3, CCL18, AXIN2, HRAS, CCL19, PLAT, CD200, VIL1, GSTA4, ARHGDIA, TREM1, FAM20C, KLKB1, NT5C, NOS3, GPR22, HSH2D, GSR, BCL2L1, PGF, RAB23, F7, F9,
PPT1, MBP, CD58, CD83, SF3B4, C4A, KRT86, THBS1, BTNL2, RUNX1, GSTA3, TGFBR1, GSTA1, CXCL16, GSTA2, MATN4, RARRES2, CX3CR1, MIA, POSTN, ENPP2, PTPRC, FPGS, CABIN1, TGFBR2,
APRT, MMP10, RAP1A, CHI3L2, LEF1, ABCB1, TXN, TLR7, CALR, FBN1, GZMB, CCDC34, TARS1, IFNB1, SP1, TNFRSF21, MAPK9, OPRM1, CXCL11, IL21, HMGA2, HES7, APOH, JAG1, COL18A1,
CCN1, HSD11B2, SLC11A1, NME8, DPP4, GNG8, FGF10, EGR1, KLHL27, CXCL6, STAT6, KIR2DL1, SDC4, LPA, RNASEH2A, CORT, RECQL4, IDUA, MYRF, EDNRA, BMPR1A, MATK, EXTL1, CYP19A1, XYLT1,
HMGCR, PADI1, PER1, CD1D, PROS1, SOCS1, MCF2L, DUS4L, PPARA, MTOR, CNTN1, PDGFB, HDAC9, APOE, COL3A1, ICAM2, KREMEN1, BTLA, PPIA, LDLR, IRF1, TAGAP, CSK, ITGB2, BMP3,
LMBR1, MAPKAPK2, HLA-G, EDA, CD244, IARS1, CARMIL1, ADGRE5, CYP2C9, AGFG2, S100A4, OGN, PRDX5, ADAMTS14, FUT4, FLNA, OLR1, SH3BP2, HNRNPDL, NFKB1, PON1, KLF12, CRHR1, SPG7, DEK,
LEPR, NT5E, SELENOS, TSC22D3, SLC17A3, SDC3, NF1, CNR1, SLC19A1, ADAM15, CCND1, PER2, COG2, TNFRSF12A, ANGPT1, PDYN, HNRNPC, BPI, PLAA, TNFRSF13C, ARHGEF3, ADAMTS9, FBN2, HNF4A, DSPP,
TAPBP, DIO2, ANKLE2, CHST2, SUMO4, LHB, FAM3C, NCOA2, SMAD7, MVK, THSD7A, WNT5A, F5, THBD, WLS, RAC3, ETS1, PTGDS, PTCH1, SLC25A32, GADD45B, TLR1, CD28, FAM120A, SLC7A7,
CAMP, RAC1, IL34, LGALS8, NDUFS4, IL17RA, GGT2P, OR10T2, GDF7, IRAK4, SETD1A, MMP19, MMP16, SLC16A9, LGALS3, NOTCH2, MTX1, ESAM, S1PR1, CHPF, VTCN1, DMRTA1, NOTCH2NLA, ITGA5, KLRK1,
WDR11, CHIT1, AOC3, TCF4, ADAMTS16, IKBKG, LARS1, HMGB2, CYP21A2, PIK3CG, VAT1, VIPR1, KLF10, PLEKHO1, NOL3, MITF, PRKN, PPIG, WAPL, CALB1, WRN, SCARB1, KRT36, C4B, TPMT,
ROR2, ADORA3, SPHK2, LPL, GHR, TG, SP6, SPHK1, LGALS9, KAT5, ATF2, KLRC1, NR1I2, IGHV3-30, MBL2, ADAM8, CD22, SLC17A5, GSN, EPO, STEAP4, NLRC4, TAP1, CXCR6, ATF4,
IKBKE, CD1C, B3GAT3, IL16, MED12, PLOD1, ADAD1, IL20RA, ADIG, PPA1, OR4F29, IL1R2, MCAM, SDC2, PTGES2, KLRD1, PPBP, FICD, TNXB, KDR, AIF1, TIMP4, ARMC10, IL17RC, JAML,
IL6ST, PTER, LMNA, ALOX15, HSP90AA1, TSKU, AIRE, GATA3, LRP2, ERAP2, RBPJ, GGCX, PNP, FGF18, CIAO1, SAA4, IGF1R, TNXA, TYMS, TLR5, LILRA2, PDCD5, TES, SLC35D1, MIR223,
CDA, TMPO, UBE2K, NADSYN1, FGF3, ICAM3, F2R, IL11RA, MX1, CCL7, IRAK3, NFKBIL1, SLC26A8, HIVEP3, NCR3, NR4A2, LARGE1, SRR, HPGD, FURIN, CA10, WDFY2, ADM, IGFBP1, TP63,
AVPR2, PRELP, WWP2, NAA25, RORC, ETS2, CHRD, CYCS, FBXW4, LILRA1, PGLYRP2, C1QTNF3, CLU, CDR1, XDH, FABP4, B4GALT2, ANKRD55, CCL4L1, PIDD1, TADA1, DLL1, TLR8, MARK2, AREG,
SMS, IL22RA1, GCG, CHAD, HLA-DQA2, CD36, BMPR1B, PCLAF, GLS, SUMF2, FBLL1, FGF4, NECTIN4, OMD, MMP17, SYVN1, ATP6V0A1, HLA-DPA1, REN, B4GALT6, CEBPB, HSPA8, B4GALT3, AVP, PTS,
BATF, FOLR2, CENPB, CA1, SOSTDC1, HSF4, SIRT2, MCM8, HOPX, MECOM, FYN, BCO1, PTN, SBDS, GRN, PRPSAP1, ZNF410, RAC2, LGALS1, CISH, ACTB, SNAPC4, COL5A1, FGFR4, SIRPA,
SERPINF2, ARSL, DCLK3, ZMPSTE24, ADAM10, DNASE2, KREMEN2, SCARB2, CD6, CNR2, ADCY2, JUND, ANPEP, CFL1, SFRP2, TSHR, IL20RB, APPL1, TGM2, ANGPT2, TBCE, ACTG1, UBTF, RAG2, FBXO32,
PDE4D, FBL, SIGLEC15, GGPS1, NFKBIE, WIF1, MYDGF, FAM111A, MNX1, IL12RB1, ZC3HC1, POR, GREM2, CARTPT, PRKCH, C1QC, NKX3-2, PSMA2, HYLS1, GH1, SMAD4, ALYREF, LILRB2, MPIG6B, PRPS2,
ITGA1, FRS2, CCL4L2, BCAP29, TMEM119, MME, LCE3C, SLC4A2, CLEC3B, IRF6, MTR, CCNQ, KITLG, SLC9B2, MACIR, IL18RAP, EXTL3, FCGRT, SLC26A3, CEACAM8, CLEC16A, LCE3B, ANXA11, AARS1, GZMA,
ASIC3, DLX6, NFKBIB, CCL3L1, SETD2, CPN1, F12, HSPA1L, SOD3, NPSR1, IL10RA, TNFSF18, NOD1, GORAB, CCDC170, ALDH16A1, RUNX3, INSL3, KLK1, MMD, CHID1, SLC46A1, PTPRN2, YIPF1, SIRT6,
SHPK, NHERF1, ANXA2, OAT, OCRL, GPC4, FBXL20, TIRAP, CD14, LAIR2, ZP2, ADAMTS15, CFB, SMAD5, IL27RA, DPYD, CCN4, TRPA1, CD47, SLC20A2, RBBP9, MOG, LRPAP1, SLC7A11, PER3,
NDUFS7, PLD4, MDK, BLNK, RPS6KB2, TENT5D, PHF19, BMP2K, SDF4, TINAGL1, CD52, TYMP, FGFRL1, IL1RAP, CMKLR1, SEM1, GREM1, TRAF2, B3GNT1, ESRRA, DAXX, TCHH, AMPD1, IRS1, ADRB2,
MAPT, NUP205, EVX2, C1QA, TOP3A, FAH, MAP3K5, MED1, SLC22A8, GNL3, IAPP, SMURF1, AGPS, THPO, MCRIP2, LILRA6, EPSTI1, PF4, WNT9A, PTK2B, RGS10, CLEC10A, MMP28, FSHR, CMA1,
PYCARD, SIL1, WDR35, GSTM1, MTX2, GART, GHRH, SMOC1, HDC, AICDA, IFIH1, HSPA5, LAMP3, NDUFB9, CLCF1, NEK1, UCMA, GLI1, SRXN1, SEMA4D, TARS2, IL4R, ANGPTL4, SMPD3, CYS1,
ETV3, XBP1, CACNA1F, CYP51A1, EDN1, ZFP36, CD247, MUC1, TRADD, PIK3C2A, TCTA, HIVEP2, DKK2, ATF3, HMMR, CDCA4, IGF2, CLDN11, MAFB, RAN, KIF7, ARSB, PTMS, TIMMDC1, TRIM37,
HOXD11, GLS2, CD3D, OR10K2, CYP2C8, FADD, GNPTAB, SUMO1, CDC42, CHST11, PRKAR1A, PROK2, DPP7, CA3, BMX, IL3, LAIR1, TMEM51, HLA-DQB1, AMD1, IRF3, ICOS, CTSH, SOD1, WNT7B,
BIRC5, DPP8, CCL22, CER1, BANK1, HRH4, SERPINA4, GPR55, GAST, DEAF1, LTB, PGR, FUCA1, WNT7A, CXCL3, WDFY3, SEMA3C, GSK3B, BCS1L, SERP1, CYP1A2, GAB2, P2RX4, KLRC2, TIE1,
RXFP2, KLK8, AOX1, MTX3, CLEC4E, LILRB1, SPAM1, CSGALNACT1, CREBBP, DDIT3, GNA15, TPH1, BCL6, G6PD, INSR, XYLT2, BCL2L11, THBS2, CACNA1C, SLC22A9, CYGB, CAPNS1, ZNF467, LILRA3, CYP4V2,
BCL2, RSBN1, MICB, ADK, ID1, RELCH, DR1, IL5, EGFL6, MMP23B, ACVR1B, CFI, LIG3, OSBPL1A, C10orf88, MIR346, JAM3, LY96, MRI1, TAF8, FKBP5, KMT2A, CARD14, FAM167A, SLC25A1,
BMPR2, CRELD2, NTSR1, ADGRV1, DBT, TH, ITGB3, FCRL4, TRH, H3-3B, H3-3A, PHRF1, ANKLE1, WRNIP1, TMEM135, SNX13, LAPTM5, CHST3, TIMD4, ITPA, ADAMTS20, LECT2, TBKBP1, ONECUT3, PRSS21,
CLCN3, HYAL1, TNFRSF13B, ABCC9, EFNB2, IGHV5-51, IFI44L, SERPINB1, FCN1, WNT5B, CLEC2B, CDR2, EZR, KIF22, GNA11, SH2D3C, UGT1A8, VAV3, WWP1, HIP1, ALPK1, SIRT5, CD53, SIRT4, DLK1,
CCDC154, CDC14B, GPATCH1, KY, S100A11, CPB2, CANX, PLS3, EHF, MSTN, MN1, CFTR, NFATC2, INPP5D, CYP2D7, WDR20, DPP9, H3-7, CD248, SHOX2, CBS, IZUMO1R, ANO5, WNT10A, SIGIRR,
MEF2C, RO60, HCK, PADI6, CBL, SIRT7, HOXD12, MC3R, CEBPD, COL15A1, EGFR, C3AR1, MAB21L2, NGFR, B4GALT1, CREB3L1, SLC26A7, HAND2, BMAL2, DDX60, NOS1, HEY1, GRB2, ARG2, OAF,
CYP2D6, F10, RBP4, RSAD2, CSF3, USHBP1, PLXNA2, MRC1, HAS3, AFP, RASIP1, CSNK1A1L, LRTM2, ZNF470, ZNF391, ZNF155, SPP2, ASCC2, SCAF8, TMEM171, TRBV5-4, ZNF780B, SH3BP5, ZNF446, SLC2A1,
SAPCD1, SFTPA1, SLPI, METAP2, CD209, PLPP6, ZNF334, THNSL2, CD59, UQCC1, AIM2, PYDC1, PIK3CD, NAT2, RAG1, PDE2A, GRM1, OR2Y1, HDAC1, CELA2A, DNAJC14, IGHA1, ITIH1, FAM177A1, PDLIM7,
CAPN2, SMAD6, FZD2, CNOT3, VEGFC, MASP2, HEY2, PAX1, JUNB, TERT, ATP6V0D2, CD70, BCL2A1, IDS, NFKBIZ, ITLN1, SLC35B2, SFTPD, ICOSLG, ALPI, P3H4, LIF, CDKN1A, HPGDS, GPANK1,
CD79B, WWTR1, ALOX12, CLDN16, TNFRSF10A, ARRB1, XIAP, COL12A1, RDH11, VNN2, CD46, FANCB, PDPN, DLX1, MARS2, FAM20B, ADAMTS8, HSPE1, EFNA5, ANXA7, ARSD, ERAS, ADORA1, CDK6, S100A10,
EDIL3, G6PC1, CLEC3A, APOL3, LCP2, CYBB, TRAF3, VASP, IL17C, MAP2K1, OR2B11, SERHL, RBMS3, CCL17, NAA11, SNRPD1, ERVW-1, DCAF7, CCRL2, AKAP8L, IGHV4-34, VILL, VPREB1, SF3B3, RPAIN,
ITGB1, BMPER, THBS3, ELP1, LGALS3BP, SLC25A18, QPCT, LAYN, THSD4, LYN, HOXD1, SUGP1, RIPK2, OR10A4, ACOT7, IGFBP4, SLC2A5, OPTN, SLC35A2, AACS, SERPING1, AMER1, RNASE1, UGT1A1, CDK2,
SAG, TWIST2, NR0B1, DNAJA2, LTBP2, IL21R, CD63, CCR4, CTF1, SRI, MXRA5, NR4A1, BLTP1, CFH, NLRP2, SPX, CR2, XCL1, SKA1, IL26, CA8, ATM, ERCC6, DVL2, CNMD,
LRP4, CRLF1, NRP1, SPTBN1, RPS6KB1, ADAMTS17, MAP3K8, TKFC, TMEM154, DSG3, SPCS1, AADACL3, LOC102724852, FZD5, LILRA5, GDA, CLEC6A, ZNF658, ZNF658B, COLEC11, SAAL1, TRPM7, UNC13D, SLC26A5, CANT1
